Organism: Xenopus tropicalis
Source: Alliance of Genome Resources disease annotations
Evidence codes: IEA electronic annotation

Associated genes (1):
- vps16 (VPS16, CORVET/HOPS core subunit): implicated via orthology, IEA based on VPS16 (Hsa)

Disease: dystonia 30
A dystonia characterized by the onset of symptoms in the first decades of life, with oromandibular, cervical, bulbar, or upper limb dystonia, and usually show slow progression to generalized dystonia. Some patients may lose ambulation and have neurocognitive impairment, including mild intellectual disability or psychiatric manifestations with has material basis in heterozygous mutation in the VPS16 gene on chromosome 20p13.
Identifier: DOID:0060937
Synonyms: DYT30; VPS16-associated disorder; VPS16-related condition
Parent terms: is a autosomal dominant disease; is a dystonia
